Hsp27 protein binding
Gallus gallus, Gene Ontology annotations

Binding to Hsp27 proteins, a lightweight heat shock protein.

Identifier: GO:0051008
Parent terms: is a heat shock protein binding
Aspect: molecular function
Evidence codes: IEA electronic annotation

Genes annotated directly (1):
- GMEB1 (glucocorticoid modulatory element binding protein 1): enables, IEA
